# TOR signaling (GO:0031929)

Organism: Caenorhabditis elegans
Source: WormEnrichr library GO Biological Process GeneRIF
Set type: genes linked to the term through PubMed papers that mention both

Genes (19):
- aak-2 (5'-AMP-activated protein kinase catalytic subunit alpha-2)
- atx-2 (Ataxin-2 homolog;Sm domain-containing protein)
- cdc-42 (Cell division control protein 42 homolog)
- cnnm-1 (Metal transporter cnnm-1)
- cnnm-3 (Metal transporter cnnm-3)
- daf-16 (Forkhead box protein O)
- frh-1 (Frataxin, mitochondrial)
- gck-2 (Mitogen-activated protein kinase kinase kinase kinase)
- hlh-30 (Helix-loop-helix protein 30)
- hpk-1 (Homeodomain-interacting protein kinase 1)
- hsf-1 (Heat shock transcription factor hsf-1)
- nog-1 (Nucleolar GTP-binding protein 1)
- pak-1 (Serine/threonine-protein kinase pak-1)
- pch-2 (Putative pachytene checkpoint protein 2)
- pck-1 (Phosphoenolpyruvate carboxykinase)
- pept-1 (Peptide transporter family 1)
- pyk-1 (Pyruvate kinase)
- rsks-1 (Ribosomal protein S6 kinase beta)
- skn-1 (BZIP domain-containing protein;Protein skinhead-1)
